Organism: Mus musculus
Source: miEAA, GO Annotations indirect mature

microRNAs (4):
mmu-miR-363-5p, mmu-miR-501-5p, mmu-miR-5107-5p, mmu-miR-590-3p

microRNA set: heart growth (GO:0060419)
